Organism: Rattus norvegicus
Source: Gene Ontology annotations
Aspect: biological process
Evidence codes: IBA biological aspect of ancestor; IDA direct assay; IEA electronic annotation; IMP mutant phenotype; ISO sequence orthology; ISS sequence or structural similarity

Genes annotated directly (18):
- Bag6 (BAG cochaperone 6): involved in, ISS; ISO
- Cln3 (CLN3 lysosomal/endosomal transmembrane protein, battenin): acts upstream of or within, ISO
- Ide (insulin degrading enzyme): involved in, IDA PMID:9000694
- Kng2 (kininogen 2): involved in, IDA PMID:3356189; IEA
- Kng2l1 (kininogen 2-like 1): involved in, IEA
- Mir126a (microRNA 126a): acts upstream of, ISO
- Pik3r1 (phosphoinositide-3-kinase regulatory subunit 1): involved in, IMP PMID:15161606
- Rab23 (RAB23, member RAS oncogene family): acts upstream of or within, ISO
- Serpina5 (serpin family A member 5): involved in, IDA PMID:16088033
- Serpinb10 (serpin family B member 10): involved in, IDA PMID:11986314
- Serpine2 (serpin family E member 2): involved in, IDA PMID:17379830; IEA; ISO
- Spink14 (serine peptidase inhibitor, Kazal type 14): involved in, IBA
- Spink6 (serine peptidase inhibitor, Kazal type 6): involved in, IBA; IEA
- Spink7 (serine peptidase inhibitor, Kazal type 7): involved in, IBA
- Spink9 (serine peptidase inhibitor, Kazal type 9): acts upstream of or within, ISO | involved in, IEA
- Timp2 (TIMP metallopeptidase inhibitor 2): involved in, IMP PMID:17532789
- Timp3 (TIMP metallopeptidase inhibitor 3): involved in, IMP PMID:17532789
- Tp53 (tumor protein p53): acts upstream of or within, ISO

Genes annotated directly: involved in, ISO (12):
Akt1, Cdk5, Cst3, Csta, Cyss, F2, Hdac6, Nr1h2, Nr1h3, Plat, Ubxn2a, Vtn

Genes annotated directly: involved in, IEA; ISO (4):
- Tm4sf20 (transmembrane 4 L six family member 20)
- Kng1 (kininogen 1)
- Serpine1 (serpin family E member 1)
- Cstb (cystatin B)

Further genes annotated to more specific terms (31):
- Acp4 (acid phosphatase 4)
- Cdh1 (cadherin 1)
- Chac1 (ChaC glutathione-specific gamma-glutamylcyclotransferase 1)
- Cpb2 (carboxypeptidase B2)
- Ctsz (cathepsin Z)
- Ecm1 (extracellular matrix protein 1)
- Eppin (epididymal peptidase inhibitor)
- Fetub (fetuin B)
- Fmr1 (fragile X messenger ribonucleoprotein 1)
- Furin (furin (paired basic amino acid cleaving enzyme))
- Gas1 (growth arrest-specific 1)
- Glg1 (golgi glycoprotein 1)
- Il10 (interleukin 10)
- Il1r2 (interleukin 1 receptor type 2)
- Lrig2 (leucine-rich repeats and immunoglobulin-like domains 2)
- Lrrk2 (leucine-rich repeat kinase 2)
- Mdm2 (MDM2 proto-oncogene)
- Mir152 (microRNA 152)
- Ppp1r15a (protein phosphatase 1, regulatory subunit 15A)
- Ptpn3 (protein tyrosine phosphatase, non-receptor type 3)
- Serpinf2 (serpin family F member 2)
- Smr3b (submaxillary gland androgen regulated protein 3B)
- Snx12 (sorting nexin 12)
- Thbs1 (thrombospondin 1)
- Timp1 (TIMP metallopeptidase inhibitor 1)
- Timp4 (TIMP metallopeptidase inhibitor 4)
- Tmem98 (transmembrane protein 98)
- Usp17l8 (ubiquitin specific peptidase 17 like family member 8)
- Usp17la (ubiquitin specific peptidase 17-like A)
- Usp17la2 (ubiquitin specific peptidase 17-like a2)
- Usp17lh (ubiquitin specific peptidase 17 like H)

GO term: negative regulation of proteolysis
Any process that stops, prevents, or reduces the frequency, rate or extent of the hydrolysis of a peptide bond or bonds within a protein.
Identifier: GO:0045861
Synonyms: down regulation of proteolysis; down-regulation of proteolysis; downregulation of proteolysis; negative regulation of peptidolysis
Parent terms: is a regulation of proteolysis; is a negative regulation of protein metabolic process
Regulates: negatively regulates proteolysis
Child terms with annotated genes: negative regulation of peptidase activity (5); negative regulation of protein processing (24); negative regulation of membrane protein ectodomain proteolysis (7)
